USP9X (Homo sapiens): relations recorded in MSigDB transcription factor motif sets

USP9X has its expression controlled by CEBPA; CEBPB; CEBPD; DDIT3; GCM1; HLF; PAX4; PAX6; POU1F1.